microRNA: hsa-miR-9-3p
Species: Homo sapiens
Database: ENCORI (starBase), predicted sites supported by Argonaute CLIP-seq

Targets (779):
NT5DC1, PGM2L1, UBTD2, CCDC117, MXI1, PBX3, UXS1, TNS1, ETNK1, PDCD4, PDS5B, CCR7, CBLB, PDPK1, DDX6, KLHL15, CHD9, IGFBP3, NAA30, POLR1F, SIPA1L2, ZNF207, ZC3H13, ZNF148, POLE3,
QSER1, EMILIN2, AGFG1, STRN, BBX, MTDH, GABPB2, SLC1A2, POPDC1, JAG1, BCLAF1, ARMCX2, LYSMD3, SMARCA1, CEP170B, ZDHHC21, GPALPP1, SATB1, PABPC3, ZBTB11, NSD3, ARNT, LCOR, CDH2, STIM2,
LBR, RBM7, MINDY2, TNPO1, PHC3, RNF19A, UBR3, SOS2, ANKRD46, TNKS2, VAPB, MATR3, AC073508.2, ATE1, AP3M1, MTO1, SLC26A2, DDHD2, CLASP2, SLC17A5, SESTD1, NUFIP2, PDLIM5, PSD3, FRMD6,
AGPS, CRYZ, DFFA, STC1, ZSWIM6, CCNA2, NFIA, IL6ST, OTUD7B, XPO7, ZNF513, PTPN13, RNASEL, TAOK3, RAP2A, MANEA, ZNF664, CHPT1, SKI, KBTBD2, ARID2, OGT, RUNDC3B, MRPL42, RAB3IP,
PLAGL2, CNBP, EIF5, AC012213.5, TANC2, CEP44, WNK1, MSANTD4, GNS, SLC4A7, ZFYVE16, THBS1, AFF4, HERPUD1, DSCC1, SUSD6, SSH2, DDIAS, DCUN1D1, ARMC8, UVRAG, ZFHX3, PUM1, FBXO11, AEBP2,
MTMR6, EP400, GTPBP8, PCDHA5, TDG, DLD, NXT2, MAGI2, ZNF780A, FRS2, CFL2, ZFP36L1, S1PR1, PPP3R1, SUCO, AXIN2, TCEA1, CDH1, BCAT1, ABCC5, NUCKS1, HOXA10, ATP2B1, BAHD1, KIAA0408,
USP46, POU2F1, NABP1, RASSF8, UBE2V2, PCDHA4, PHLDA1, FZD3, ARMC1, SLC25A14, NRN1, TRIM52, FBXO3, KIF3B, DUT, TMEM245, RRN3, LRP6, FBXO33, PPA1, DMXL1, HIVEP2, SMAD2, RYBP, ARL5A,
CYLD, TCEAL5, PCDHA13, ZNF292, NDFIP1, SYT1, TBL1XR1, TRAP1, BLCAP, OTUD4, OLR1, KITLG, KRIT1, VEZF1, AL096711.2, ZNF589, FNBP1L, PPP1R2, RLIM, B4GALT6, CNOT6L, MZT1, LNPEP, RAB23, DHX15,
TARDBP, MYO10, MBNL3, PCDHA1, PLAG1, LMBR1, GLCE, MLLT3, CCDC82, RREB1, ZFHX2, FAT3, MBNL1, GNPDA2, YAP1, NUP58, TENM3, RC3H1, CBX1, NBN, RAB11FIP1, PATL1, PPP1R15B, KDM1B, TMEM64,
CHRAC1, ESYT2, CDC27, SERP1, COL3A1, UBE2D3, MIER3, GPD2, ZC3H11A, UBE2J1, CCND2, SREK1, MAGI1, MLF1, RUFY3, ITPRID2, APP, TCEAL3, SMARCA2, ITGAV, SLC30A6, EDIL3, ZNF451, CARNMT1, ENAH,
FER, ARHGAP5, RANBP9, OTULIN, DUSP6, CD2AP, CPNE8, ZFHX4, PCDHA6, TRIM36, SCN3B, EPC2, MEF2A, TOLLIP, GNG12, LIFR, CD109, EEF1A1, SAMSN1, OSTM1, CYP1B1, PCDHA12, SEC16A, SOWAHC, BRWD3,
B3GALNT2, MAP3K1, RC3H2, ACAP2, FAM168B, ZHX1, NSUN2, STK24, OAZ1, RNF145, CSDE1, MAML1, VANGL1, EPHA5, ACTN2, SHMT1, MEX3B, TRAPPC8, ATP1B1, ABL2, CHDH, ELOVL5, SCAMP5, FANCF, STARD4,
DNAJA1, CEP43, POGLUT3, APBB2, CAMSAP1, RAB11FIP5, CNOT6, TXNL1, IRF2BPL, IQGAP1, CAPN2, CHIC1, RHOBTB3, ADIPOR1, FXR1, STK4, NUP43, POLR2H, PANK3, RETREG1, SIX4, TRIM23, SRSF7, ATRX, RAB10,
TGFBR1, SPTSSA, FAM135A, MAP7D2, CDK13, UBXN4, TMEM35B, PAG1, PPP1CB, PCDHAC1, RAB11A, RCN2, RBBP6, ACSL4, TLE4, FOXP1, GNAI1, SPRED2, LPP, XRN1, UNKL, AC132217.2, PTEN, PAPOLA, PURB,
TENT5C, SLCO1A2, INS-IGF2, SCARB2, SEC22C, PABPC4L, PHF6, PDE12, PPFIA2, PUM2, TXLNG, PPP2R1B, DCBLD2, WDR26, BICC1, MKLN1, ATP13A3, CSNK1E, CPD, ZNF516, SPRED1, SMAD7, PCDHAC2, ZBTB33, TMEM255A,
ZC3H12C, MTF2, PDE4D, NPC1, PCDHA10, BCL11A, PDGFA, ONECUT2, RAPGEF2, ING5, BNIP3L, DCUN1D4, SIAH2, JADE1, SLC25A32, SPOPL, LIMA1, FBXO28, RUSF1, BTBD7, SESN1, FIGN, LRP1B, NUP50, GMFB,
ANGPT2, ZBED6, MON2, ATPAF1, CNOT7, NEK7, NDUFS1, RAB39B, DAP, CEMIP2, UGCG, ARL8B, RAI2, NAA15, KDM6B, CCDC121, PLCG1, APPBP2, TSC1, SIRPA, SLC7A2, UHMK1, SPIN1, ARHGAP29, DCP2,
SH3KBP1, KRR1, RMND5A, EFCAB14, CNKSR2, ACOT7, AGO2, SLC5A3, IGF2, SPTSSB, DDX21, RRM2B, KLF6, BAZ2B, DNAJC5, SYNJ1, WWTR1, PALM2AKAP2, MAPK1, SPCS3, PPIP5K2, VDAC1, ABCA5, CUX1, SNX16,
AMMECR1, RAB2A, CCSER2, CLCN5, E2F7, HSPA4, STAG2, NDUFA10, INTS10, RAB21, RASA1, TRIM2, RICTOR, CCNT2, PTPRB, ZFP36L2, CCP110, GDAP1, RBFOX1, OXSR1, YWHAG, TSC22D4, SCN7A, WDR89, INO80D,
PRKAB2, HIPK2, VPS4B, SLC6A6, ANLN, RSBN1, MOSMO, RUNX1T1, AC118553.2, PAX9, KIF14, PCGF5, MSMO1, FDX1, NFAT5, SERBP1, LUC7L3, RPS6KA3, MAP3K21, KIF5C, THUMPD3, MAN1A1, POLR1B, SMG1, UBE2Z,
PRRG1, ZNF33A, CPEB4, PCDHA2, IMPDH1, LANCL1, DMD, FBXL3, RAB14, ARRDC3, RIT1, KIAA1958, CDK6, PCDHA11, PCDHA8, GNG10, ATF7, DNAJA2, CREBRF, TMEM267, POGZ, CDON, SLITRK4, NAA20, MYL12A,
SORL1, QKI, SP4, FHIP2A, PCMTD1, ENY2, TP53INP1, AC114490.1, GMCL1, SLMAP, MAP3K20, TMEM106B, DDX3X, YIPF5, SOCS1, CANX, C5orf24, PHF3, RNF138, HIPK3, AKAP11, TGFBR2, BMP2K, SLC38A11, MAP3K2,
PPIG, DR1, ITSN1, SIKE1, C21orf91, CAST, DCP1A, ZNF609, YWHAH, WDR44, IRF2BP2, ANKFY1, PRSS23, SMURF2, TRIM32, POU2F2, ELF1, APPL1, ARL10, PALS1, BMPR2, PBX1, SSBP2, PPP2CA, CGGBP1,
ZBTB10, EGFR, ZNF805, ID4, DDX54, IGF1R, HS6ST2, DOK6, QSOX2, DPYSL3, GABRA1, LPGAT1, SSX2IP, ITGB1, SYNGR2, PAN3, SPTLC2, NCK1, RBPJ, OAT, TPD52, IGF2BP3, NIBAN2, IPO5, FYTTD1,
SLC30A1, GPR180, SNTB2, BARD1, RAB3GAP2, TNRC6C, ELL2, RIMOC1, CHRDL1, SLC25A30, AC097634.4, IFT80, TCEAL4, ATL3, SMARCE1, TRIM25, NUAK1, SESN3, MMP16, CALD1, LMLN, CPEB3, CCDC68, EIF1AX, ELK4,
PCDHA3, ZFX, REEP3, PRKAA1, ZBTB43, PRKAG2, FAM91A1, PRTG, SPEN, PCDHA7, FEM1C, ZC3H7B, SPIN4, STT3B, CHML, CREB3L2, ENPP4, SNX1, SOAT1, ZNF281, FAR1, ZNF680, BACH1, TBC1D4, AC000120.3,
GPM6B, ZBTB44, CLIC4, TENT4B, MYO6, HPSE, SERINC3, FNDC3B, SOCS4, ICMT, GLS, TMEM167B, SACS, PIK3R1, PCDHA9, IGF2BP1, ROCK2, MBP, E2F1, ATP5MC1, CSNK1G3, MED13, ETF1, OPA1, MIER1,
ENTPD4, SMARCAD1, EPN2, MDK, SH2B3, SMNDC1, KANSL3, MSRB3, PNMA2, WDR1, GRPEL2, SLC71A1, U2SURP, CACNA2D1, ZNF704, MTMR12, FNTA, TTC9, SCML2, OSBPL3, GATM, SEC63, TCF7L2, TPD52L2, MAGEB1,
CEP68, CLOCK, RAPGEFL1, RETREG2, LDB2, TMEM38B, ZFY, ARFIP1, BOD1L1, DAZAP1, ACVR2A, ZYG11B, PRRX1, CFAP97, CKAP2, RFX7, SETD7, ARPP19, CDC73, SOD2, CLIP4, LATS1, TIPARP, TPBG, CRK,
ZNF507, RBM24, BICD2, AHCYL1, RNF217, TRAM1, ACTR2, MYT1L, REST, GXYLT1, FGF2, ITSN2, ITPRIPL2, VAMP4, REV3L, STK39, CMTR2, BDNF, PAFAH1B2, NIPA1, MMD, KATNAL1, QTRT2, TMEM43, SOX4,
FOXC1, BMPR1A, CASP7, CREB1, WASHC4, FN1, DICER1, RCHY1, TNRC6B, DNAJC25-GNG10, GSPT1, PRKAR2B, RAB3C, NPAS2, AC068547.1, YOD1, ME2, CERT1, PPP1R12A, DDI2, PRKAR1A, SLC36A1, TOGARAM1, MICOS10, MYH10,
STAT1, PARD6B, SYAP1, NSD1
